Gene set: immunomodulatory
Species: Homo sapiens
Database: Harmonizome dataset GeneRIF Biological Term Annotations
Set type: biological term
Association: gene-biological term associations from literature-supported statements describing functions of genes
Measurement: association by literature curation

Genes (95):
ADIPOQ, ADNP, ATP6V0A1, BCL2, CAMP, CCL2, CD209, CD274, CD276, CD33, CD40, CD40LG, CLEC4M, CLEC7A, CNR1, CNR2, CRBN, CRH, CRP, CSN1S1, CST3, CST9, CTLA4, CXCL3, CXCL8,
CXCL9, CXCR2, EGR1, EGR2, ENTPD1, EPO, FAS, FCGR3A, FCRL2, FDCSP, FGL2, FTH1, HLA-G, HMGB1, HMOX1, HNRNPA1, HNRNPA2B1, HSPB1, IDO1, IFNA2, IFNG, IFNL1, IFNL2, IFNL3, IL10,
IL15, IL1A, IL1B, IL2RA, IRF3, IRF4, ITGAM, ITLN1, KIR2DS1, KLRF1, KLRK1, LAIR1, LEP, LEPR, LGALS1, LGALS3, LILRA4, LTF, LYN, MAP3K7, MFAP5, MIR146A, MMP9, MUC16, NCR1,
NFATC2, NR1H4, NR1I2, NR3C1, PENK, PI3, PTPRC, S100A7, SFTPD, SLPI, SPP1, TGFB1, TLR2, TLR3, TNF, TNFRSF9, TNFSF13, TNFSF9, TUBB, UMOD
